negative regulation of retinoic acid receptor signaling pathway
Sus scrofa, Gene Ontology annotations

Any process that stops, prevents, or reduces the frequency, rate or extent of retinoic acid receptor signaling pathway activity.

Identifier: GO:0048387
Synonyms: down regulation of retinoic acid receptor signaling pathway; down-regulation of retinoic acid receptor signaling pathway; downregulation of retinoic acid receptor signaling pathway; negative regulation of RAR signaling pathway; negative regulation of RAR signalling pathway; negative regulation of retinoic acid receptor signalling pathway
Parent terms: is a regulation of retinoic acid receptor signaling pathway; is a negative regulation of intracellular signal transduction
Regulates: negatively regulates retinoic acid receptor signaling pathway
Aspect: biological process
Evidence codes: IEA electronic annotation

Genes annotated directly (3):
- PRAME (PRAME nuclear receptor transcriptional regulator): involved in, IEA
- CNOT1 (CCR4-NOT transcription complex subunit 1): involved in, IEA
- CALR (calreticulin): involved in, IEA
